Organism: Homo sapiens
Source: KEA3, The Kinase Library library
Content: substrates predicted from peptide-array kinase motifs

Predicted substrates (60):
ANKHD1, ANKRD17, BCLAF1, BCS1L, CDK12, CSF2RB, CSRP1, CTNNAL1, CTTN, DHX9, EIF3C, EIF3CL, EIF3I, EPS8L1, FIP1L1, FOXL2, FYB1, GRAMD4, HNRNPA1, HNRNPA1L2, HNRNPA2B1, HNRNPA3, HNRNPH3, INPP4B, KCNQ2,
KIRREL1, KLC2, LGALS3, LPP, MARVELD2, MPLKIP, MUC1, PGRMC1, PINK1, PJA2, PKP3, PPP1CA, PTGR1, RBM3, RCC2, RPL15, SEPTIN7, SFPQ, SNAP23, SRRM2, STAT4, STAT5A, STAT5B, TAF15, TAGLN2,
TAGLN3, TNS1, USP6NL, VANGL1, VARS1, VAV1, WDR44, WIPF2, ZC3H4, ZYX

Kinase: MYT1 (protein kinase, membrane associated tyrosine/threonine 1)
